microRNA set: Phf21a
Species: Mus musculus
Database: miEAA, NPInter mature

microRNAs (12):
mmu-miR-199b-5p, mmu-miR-28a-5p, mmu-miR-33-5p, mmu-miR-708-5p, mmu-miR-1224-5p, mmu-miR-6240, mmu-miR-668-3p, mmu-miR-370-3p, mmu-miR-217-5p, mmu-miR-6921-5p, mmu-miR-351-5p, mmu-miR-423-3p
